Disease: Congenital Disorder of Glycosylation with Defective Fucosylation 2
Species: Rattus norvegicus
Database: Rat Genome Database disease ontology annotations
Identifier: DOID:9001746
Synonyms: CDGF2; FCSK-RELATED CONDITION
Parent terms: is a Congenital Disorder of Glycosylation with Defective Fucosylation
Evidence codes: ISO sequence orthology

Genes annotated directly (1):
- Fcsk (fucose kinase): ISO from OMIM; ISO from ClinVar PMID:25741868
